Organism: Saccharomyces cerevisiae S288C
Source: Gene Ontology annotations
Aspect: molecular function
Evidence codes: IBA biological aspect of ancestor

Genes annotated directly (2):
- LYS9: enables, IBA
- LYS1: enables, IBA

GO term: saccharopine dehydrogenase activity
Catalysis of the cleavage of N6-(L-1,3-dicarboxypropyl)-L-lysine to release an amino acid (lysine or glutamate), with the concomitant reduction of an electron acceptor.
Identifier: GO:0004753
Parent terms: is a oxidoreductase activity, acting on the CH-NH group of donors, NAD or NADP as acceptor
Child terms with annotated genes: saccharopine dehydrogenase (NAD+, L-lysine-forming) activity (1); saccharopine dehydrogenase (NADP+, L-glutamate-forming) activity (1)
